# kidney development

Organism: Macaca mulatta
Source: Gene Ontology annotations
Aspect: biological process
Evidence codes: IBA biological aspect of ancestor; IEA electronic annotation; ISS sequence or structural similarity

The process whose specific outcome is the progression of the kidney over time, from its formation to the mature structure. The kidney is an organ that filters the blood and/or excretes the end products of body metabolism in the form of urine.

Genes annotated directly (6):
- NPHP3 (nephrocystin 3): involved in, IBA; IEA
- AGTR1 (angiotensin II receptor type 1): involved in, IBA; IEA
- SIX2 (SIX homeobox 2): involved in, IBA; IEA
- SULF1 (sulfatase 1): involved in, ISS; IEA
- MME (membrane metalloendopeptidase): involved in, IEA; ISS
- TFAP2B (transcription factor AP-2 beta): involved in, ISS

Genes annotated directly: involved in, IEA (36):
- PCSK5 (proprotein convertase subtilisin/kexin type 5)
- SLIT2 (slit guidance ligand 2)
- WNT4 (Wnt family member 4)
- AGT (angiotensinogen)
- HELLS (helicase, lymphoid specific)
- ACE (angiotensin I converting enzyme)
- EXOC5 (exocyst complex component 5)
- BMP4 (bone morphogenetic protein 4)
- PROX1 (prospero homeobox 1)
- STRA6 (signaling receptor and transporter of retinol STRA6)
- CBWD3
- IFT27 (intraflagellar transport 27)
- BLOC1S6 (biogenesis of lysosomal organelles complex 1 subunit 6)
- PKD1 (polycystin 1, transient receptor potential channel interacting)
- SULF2 (sulfatase 2)
- PCSK9 (proprotein convertase subtilisin/kexin type 9)
- CUL3 (cullin 3)
- ITGA8 (integrin subunit alpha 8)
- REN (renin)
- C1GALT1 (core 1 synthase, glycoprotein-N-acetylgalactosamine 3-beta-galactosyltransferase 1)
- SALL1 (spalt like transcription factor 1)
- WT1 (WT1 transcription factor)
- TGFB2 (transforming growth factor beta 2)
- BMP6 (bone morphogenetic protein 6)
- CENPF (centromere protein F)
- PKD2 (polycystin 2, transient receptor potential cation channel)
- PAX8 (paired box 8)
- HNF1B (HNF1 homeobox B)
- ARL13B (ADP ribosylation factor like GTPase 13B)
- SIX1 (SIX homeobox 1)
- GATA3 (GATA binding protein 3)
- TRAF3IP2 (TRAF3 interacting protein 2)
- BAG6 (BAG cochaperone 6)
- IFT54 (intraflagellar transport 54)
- LRP4 (LDL receptor related protein 4)
- WFS1 (wolframin ER transmembrane glycoprotein)

Genes annotated directly: involved in, IBA (7):
GREB1L, CYP4A11, CYP4A45, CEP290, IFT88, TFAP2A, INVS

Further genes annotated to more specific terms (91):
- ACTA2 (actin alpha 2, smooth muscle)
- AQP2 (aquaporin 2)
- ARG2 (arginase 2)
- BASP1 (brain abundant membrane attached signal protein 1)
- BMP2 (bone morphogenetic protein 2)
- BMP7 (bone morphogenetic protein 7)
- BMPER (BMP binding endothelial regulator)
- CALB1 (calbindin 1)
- CD34 (CD34 molecule)
- CER1 (cerberus 1, DAN family BMP antagonist)
- COL4A3 (collagen type IV alpha 3 chain)
- COL4A4 (collagen type IV alpha 4 chain)
- CRLF1 (cytokine receptor like factor 1)
- CTSH (cathepsin H)
- DLL1 (delta like canonical Notch ligand 1)
- EDN1 (endothelin 1)
- EDNRA (endothelin receptor type A)
- ENPEP (glutamyl aminopeptidase)
- EPCAM (epithelial cell adhesion molecule)
- FGF1 (fibroblast growth factor 1)
- FGF10 (fibroblast growth factor 10)
- FGF2 (fibroblast growth factor 2)
- FGF8 (fibroblast growth factor 8)
- FOXC1 (forkhead box C1)
- FOXD1 (forkhead box D1)
- FOXJ1 (forkhead box J1)
- GDF6 (growth differentiation factor 6)
- GPC3 (glypican 3)
- GREM1 (gremlin 1, DAN family BMP antagonist)
- HES1 (hes family bHLH transcription factor 1)
- HES5 (hes family bHLH transcription factor 5)
- HEYL (hes related family bHLH transcription factor with YRPW motif like)
- HS3ST3A1 (heparan sulfate-glucosamine 3-sulfotransferase 3A1)
- ID3 (inhibitor of DNA binding 3)
- IRX1 (iroquois homeobox 1)
- IRX2 (iroquois homeobox 2)
- IRX3 (iroquois homeobox 3)
- ITGA3 (integrin subunit alpha 3)
- JAG1 (jagged canonical Notch ligand 1)
- KANK2 (KN motif and ankyrin repeat domains 2)
- KIF26B (kinesin family member 26B)
- KLF15 (KLF transcription factor 15)
- KLHL3 (kelch like family member 3)
- LGR4 (leucine rich repeat containing G protein-coupled receptor 4)
- LHX1 (LIM homeobox 1)
- LOC114673061
- LRRK2 (leucine rich repeat kinase 2)
- MAGI2 (membrane associated guanylate kinase, WW and PDZ domain containing 2)
- MTSS1 (MTSS I-BAR domain containing 1)
- MYO1E (myosin IE)
- NKX3-1 (NK3 homeobox 1)
- NOG (noggin)
- NOTCH1 (notch receptor 1)
- NOTCH2 (notch receptor 2)
- NPHS1 (NPHS1 adhesion molecule, nephrin)
- NPHS2 (NPHS2 stomatin family member, podocin)
- NUP107 (nucleoporin 107)
- NUP133 (nucleoporin 133)
- NUP85 (nucleoporin 85)
- OSR1 (odd-skipped related transcription factor 1)
- OSR2 (odd-skipped related transciption factor 2)
- PAX2 (paired box 2)
- PDGFRA (platelet derived growth factor receptor alpha)
- PDGFRB (platelet derived growth factor receptor beta)
- PECAM1 (platelet and endothelial cell adhesion molecule 1)
- PLCE1 (phospholipase C epsilon 1)
- PROM1 (prominin 1)
- PTCH1 (patched 1)
- PTPRO (protein tyrosine phosphatase receptor type O)
- SEC61A1 (SEC61 translocon subunit alpha 1)
- SFRP1 (secreted frizzled related protein 1)
- SHH (sonic hedgehog signaling molecule)
- SIX4 (SIX homeobox 4)
- SMAD1 (SMAD family member 1)
- SMAD2 (SMAD family member 2)
- SMAD3 (SMAD family member 3)
- SMAD5 (SMAD family member 5)
- SMAD6 (SMAD family member 6)
- SMAD7 (SMAD family member 7)
- SMO (smoothened, frizzled class receptor)
- SOX17 (SRY-box transcription factor 17)
- SOX4 (SRY-box transcription factor 4)
- SOX9 (SRY-box transcription factor 9)
- STAT1 (signal transducer and activator of transcription 1)
- TCF21 (transcription factor 21)
- TGFB1 (transforming growth factor beta 1)
- UMOD (uromodulin)
- VANGL2 (VANGL planar cell polarity protein 2)
- WNK4 (WNK lysine deficient protein kinase 4)
- WNT11 (Wnt family member 11)
- ZBTB16 (zinc finger and BTB domain containing 16)

Identifier: GO:0001822
Parent terms: is a animal organ development; part of renal system development
Child terms with annotated genes: metanephros development (43); mesonephros development (45); cell migration involved in kidney development (1); pronephros development (6); kidney morphogenesis (37); cell differentiation involved in kidney development (26); kidney vasculature development (14); nephron development (71); collecting duct development (7); renal cortex development (1); kidney epithelium development (73); kidney mesenchyme development (10); cell proliferation involved in kidney development (7); renal capsule development (1); kidney smooth muscle tissue development (2)
